# cellular respiration (GO:0045333)

Organism: Danio rerio
Source: FishEnrichr library GO Biological Process 2018
Set type: genes annotated to a Gene Ontology biological process

Genes (25):
- sdhb (succinate dehydrogenase complex, subunit B, iron sulfur (Ip))
- sdha (succinate dehydrogenase complex, subunit A, flavoprotein (Fp))
- ndufs8a (NADH:ubiquinone oxidoreductase core subunit S8a)
- uqcrc1 (ubiquinol-cytochrome c reductase core protein 1)
- uqcrb (ubiquinol-cytochrome c reductase binding protein)
- mtfr1 (mitochondrial fission regulator 1)
- si:ch73-141c7
- ndufaf2 (NADH:ubiquinone oxidoreductase complex assembly factor 2)
- mtfr1l (mitochondrial fission regulator 1-like)
- d2hgdh (D-2-hydroxyglutarate dehydrogenase)
- ndufs8b (NADH:ubiquinone oxidoreductase core subunit S8b)
- ndufv2 (NADH:ubiquinone oxidoreductase core subunit V2)
- pmpcb (peptidase, mitochondrial processing subunit beta)
- cox6a1 (cytochrome c oxidase subunit 6A1)
- mtfr2 (mitochondrial fission regulator 2)
- si:dkey-190g6
- sfxn4 (sideroflexin 4)
- cox6a2 (cytochrome c oxidase subunit 6A2)
- uqcrh (ubiquinol-cytochrome c reductase hinge protein)
- ndufs7 (NADH:ubiquinone oxidoreductase core subunit S7)
- ndufs1 (NADH:ubiquinone oxidoreductase core subunit S1)
- cox20 (cytochrome c oxidase assembly factor COX20)
- cox10 (cytochrome c oxidase assembly factor heme A:farnesyltransferase COX10)
- coq10b (coenzyme Q10B)
- etfdh (electron transfer flavoprotein dehydrogenase)
